Organism: Homo sapiens
Source: ChEA3 tissue library, pancreas
Content: genes co-expressed with the factor in samples of this tissue

Co-expressed genes (300):
SHARPIN, ZNF213, RNF126, CCDC9, MAP3K11, FKBP8, TMUB1, ZGPAT, NELFB, AP2A1, CDIPT, RRAS, ZNF574, DUS1L, POLRMT, RFX1, XAB2, MED16, SCAF1, FZR1, ZC3H3, NUBP2, HSF1, TBC1D10B, ZNF865,
ZNF205, ZYX, RNPEPL1, EGLN2, ZBTB7A, WDR24, CTDSP1, GNA11, EPN1, ARHGDIA, SF3A2, NIBAN2, FASTK, REXO1, SH3GL1, FBXW5, LIPE, CSNK1G2, CIC, MBD3, ESRRA, CEBPB, BCAR1, OGFR, FAM3A,
RARA, PKP3, PRR12, AXIN1, NOP53, ALDH16A1, VPS51, TRABD, AGAP3, BOK, TSC22D4, GSDMD, PIM3, STRN4, APBA3, SIRT6, HGS, BTBD2, TRIM47, ZNF524, MVP, TRMT2A, DVL1, RFNG, EVI5L,
CORO1B, ZFTRAF1, MTG2, RAD23A, MOB2, CHMP6, MAP2K7, ATG2A, STK11, GPAA1, BRAT1, GRK2, MED25, UCKL1, LRRC14, SLC10A3, ZNF598, TKFC, PWWP2B, ELL, ABHD17A, DGKZ, PLEKHH3, PKN1, SPSB3,
CACTIN, MARK2, TBL3, TNIP2, MED15, RPUSD1, CHMP1A, IL17RC, MAP1S, PML, RBM42, ZBTB7B, C19orf47, LMF2, ZNF282, CPTP, VPS28, SLC39A13, FLYWCH1, PPP6R1, NOC4L, GHDC, ESS2, BCL3, CTU1,
TRMT61A, SLC2A4RG, LRFN4, GIPC1, HACL2, SART1, SPNS1, SCRN2, PFKL, LTBR, FPGS, SIRT7, PIP5K1C, SHKBP1, TRADD, BRF1, CAPN10, RAB11B, PIGQ, TSNARE1, DHX34, NCOR2, PHLDA3, WDR81, STXBP2,
ABTB1, LZTS2, RAB40C, CNPPD1, PPP1R12C, PNKP, DNPEP, RAI1, TMEM250, ZNF579, DDX51, TUT1, R3HDM4, SCRIB, STK25, SLC75A1, PTGES2, CYB5R3, MNT, NAA60, ZNF628, ANAPC2, DPP9, SELENOO, TPRN,
NCLN, E4F1, FBRS, CNOT12, DMWD, NELFA, TWF2, OSBPL5, KMT2B, ZNF707, PLXNB2, KLHL26, COMT, POLD4, CD151, DUS3L, SYNGR2, SIX5, NUP62, TRIOBP, CLCN7, UBALD1, GTPBP6, DDX54, CEP131,
SAMD1, TRIM8, TRAF2, CTBP1, ZNF837, CARD19, MAF1, MFSD12, FAAP100, CCDC61, TRIM11, MGLL, RNF31, MAEA, DOHH, SSH3, ASB6, C19orf25, SAMD10, TBC1D17, DGKQ, JUP, PHRF1, ZNF444, CAPN15,
CASKIN2, RPS6KA4, SCAMP4, LGALS3BP, RAVER1, NDOR1, IGSF8, EHD2, PRKD2, RAB43, TMUB2, HDAC11, EML3, NUMA1, ARFRP1, ERF, SLC35H1, MIER2, PACS2, MIIP, SBNO2, TMCO4, PRPF6, RNH1, AP5B1,
GAS2L1, INO80B, FRS3, GRN, ELMO3, FIZ1, ARSA, PNPLA2, RHOT2, ASL, BICRA, ZDHHC8, CARD10, ADAT3, RABEP2, SACK1H, CIAO3, TICAM1, NT5C, EFHD2, TPRA1, IDH3G, NLRX1, AMDHD2, NAPRT,
ZFP41, METRNL, C8orf82, SIPA1, CDC37, UNC93B1, COQ8B, EHBP1L1, CHERP, PRICKLE3, DHX58, INPP5E, PITPNM1, PTPN23, XYLT2, CENPB, ZBTB17, RP4-583P15.15, SLX1A, GPS1, LIME1, SERINC2, TMEM184B, TRAF7, NFKB2

Transcription factor: NR1H2 (nuclear receptor subfamily 1 group H member 2)
